# Refractory Neoplasm

Organism: Homo sapiens
Source: Harmonizome dataset DisGeNET Gene-Disease Associations
Set type: disease
Association: gene-disease associations curated from genetic association studies
Measurement: genetic association by data aggregation from genome-wide association and other genetic association studies

Genes (9):
- KRAS (KRas proto-oncogene, GTPase)
- SOCS3 (suppressor of cytokine signaling 3)
- BPTF (bromodomain PHD finger transcription factor)
- FGFR1 (fibroblast growth factor receptor 1)
- EDN1 (endothelin 1)
- CCR4 (C-C motif chemokine receptor 4)
- KIT (KIT proto-oncogene, receptor tyrosine kinase)
- NFE2L2 (NFE2 like bZIP transcription factor 2)
- GABPA (GA binding protein transcription factor subunit alpha)

Link: https://www.disgenet.org/browser/0/1/0/C1335729
